Organism: Rattus norvegicus
Source: miEAA, MNDR precursor

microRNAs (1):
rno-mir-30c-1

microRNA set: Spinal cord ischemia-reperfusion injury
